Organism: Saccharomyces cerevisiae
Source: YeastEnrichr library PPI Hubs BioGRID 2018
Set type: interaction partners of the named gene

Genes (117):
- YDL186W (uncharacterized protein)
- RSC2 (Rsc2p)
- CSE4 (centromeric DNA-binding histone H3-like protein CSE4)
- DHH1 (DExD/H-box ATP-dependent RNA helicase DHH1)
- PRM3 (pheromone-regulated protein PRM3)
- DON1 (Don1p)
- CDC11 (septin CDC11)
- MPS1 (serine/threonine/tyrosine protein kinase MPS1)
- DBF4 (protein serine/threonine kinase activating protein DBF4)
- SEC4 (Rab family GTPase SEC4)
- RAD9 (chromatin-binding protein RAD9)
- ESP1 (separase)
- CLU1 (translation initiation factor 3 subunit CLU1)
- MUS81 (Mus81p)
- FKH2 (forkhead family transcription factor FKH2)
- NPL3 (mRNA-binding protein NPL3)
- YOR192C-A (gag protein)
- CDC7 (serine/threonine protein kinase CDC7)
- DRS2 (aminophospholipid-translocating P4-type ATPase DRS2)
- YPL150W (non-specific serine/threonine protein kinase)
- ULP2 (SUMO protease ULP2)
- IRC8 (Irc8p)
- CDC16 (anaphase promoting complex subunit CDC16)
- SSP1 (Ssp1p)
- CDC12 (septin CDC12)
- NET1 (Net1p)
- MAM1 (Mam1p)
- MIH1 (putative tyrosine protein phosphatase MIH1)
- IKS1 (protein kinase IKS1)
- NDC80 (kinetochore-associated Ndc80 complex subunit NDC80)
- NUD1 (Nud1p)
- FAM214B
- SNF4 (AMP-activated serine/threonine-protein kinase regulatory subunit SNF4)
- PUF2 (Puf2p)
- GTT3 (Gtt3p)
- LSM12 (Lsm12p)
- APC1 (anaphase promoting complex subunit 1)
- RPT1 (proteasome regulatory particle base subunit RPT1)
- RTT107 (Rtt107p)
- RPT5 (proteasome regulatory particle base subunit RPT5)
- CDH1 (Cdh1p)
- IRR1 (cohesin subunit IRR1)
- HOF1 (formin-binding protein HOF1)
- CMR3 (Cmr3p)
- GLC7 (type 1 serine/threonine-protein phosphatase catalytic subunit GLC7)
- CDC15 (serine/threonine protein kinase CDC15)
- RAD53 (serine/threonine/tyrosine protein kinase RAD53)
- POU2F1
- SFI1 (Sfi1p)
- SNCA
- GIP1 (protein phosphatase regulator GIP1)
- KAP95 (karyopherin beta)
- CDC28 (cyclin-dependent serine/threonine-protein kinase CDC28)
- SLK19 (Slk19p)
- RPT6 (proteasome regulatory particle base subunit RPT6)
- CDC26 (anaphase promoting complex subunit CDC26)
- SPO13 (Spo13p)
- RPN2 (proteasome regulatory particle base subunit RPN2)
- IKZF1
- SPC97 (gamma-tubulin-complex subunit SPC97)
- BBP1 (Bbp1p)
- SWE1 (tyrosine protein kinase SWE1)
- REC8 (Rec8p)
- PDS5 (sister chromatid cohesion factor PDS5)
- TEM1 (Ras family GTPase TEM1)
- RPN1 (proteasome regulatory particle base subunit RPN1)
- NOP13 (Nop13p)
- NDD1 (Ndd1p)
- ISA2 (Isa2p)
- PAL2 (Pal2p)
- BEM3 (GTPase-activating protein BEM3)
- MCD1 (kleisin alpha)
- SRP1 (karyopherin alpha)
- SPC110 (Spc110p)
- CDC48 (AAA family ATPase CDC48)
- MPS3 (Mps3p)
- BUB2 (Bub2p)
- RPT3 (proteasome regulatory particle base subunit RPT3)
- CNM67 (Cnm67p)
- DBF2 (serine/threonine-protein kinase DBF2)
- STU2 (Stu2p)
- BFA1 (Bfa1p)
- SNF1 (AMP-activated serine/threonine-protein kinase catalytic subunit SNF1)
- BEM2 (GTPase-activating protein BEM2)
- PRRC1
- SMC1 (cohesin subunit SMC1)
- HBT1 (Hbt1p)
- YMC1 (organic acid transporter)
- POL1 (DNA-directed DNA polymerase alpha catalytic subunit POL1)
- IVY1 (Ivy1p)
- LRS4 (Lrs4p)
- SPC72 (gamma-tubulin complex subunit SPC72)
- RPT4 (proteasome regulatory particle base subunit RPT4)
- APC9 (anaphase promoting complex subunit 9)
- UBE2I
- SMC3 (cohesin subunit SMC3)
- PTC1 (type 2C protein phosphatase PTC1)
- RGC1 (Rgc1p)
- CDC14 (phosphoprotein phosphatase CDC14)
- CCR4 (CCR4-NOT core exoribonuclease subunit CCR4)
- APC2 (anaphase promoting complex subunit 2)
- PUF3 (mRNA-binding protein PUF3)
- CDC27 (anaphase promoting complex subunit CDC27)
- LDS1 (Lds1p)
- NBP1 (Nbp1p)
- SSB2 (Hsp70 family ATPase SSB2)
- IME2 (protein kinase IME2)
- MMS4 (Mms4p)
- APC11 (anaphase promoting complex subunit 11)
- SAE2 (ssDNA endodeoxyribonuclease SAE2)
- CSA1 (Csa1p)
- MIP6 (Mip6p)
- TUS1 (Rho family guanine nucleotide exchange factor TUS1)
- APC4 (anaphase promoting complex subunit 4)
- SWC5 (Swc5p)
- PEP4 (proteinase A)
- TUB1 (alpha-tubulin TUB1)

Set: CDC5
